Organism: Xenopus laevis
Source: Alliance of Genome Resources disease annotations
Evidence codes: IEA electronic annotation

Associated genes (2):
- pou4f3.L (POU class 4 homeobox 3 L homeolog): implicated via orthology, IEA based on POU4F3 (Hsa)
- pou4f3.S (POU class 4 homeobox 3 S homeolog): implicated via orthology, IEA based on POU4F3 (Hsa)

Disease: autosomal dominant nonsyndromic deafness 15
An autosomal dominant nonsyndromic deafness that is characterized by postlingual onset with high frequency progressive hearing loss and has material basis in mutation in the POU4F3 gene on chromosome 5q32.
Identifier: DOID:0110546
Synonyms: autosomal dominant deafness 15; autosomal dominant deafness 52; autosomal dominant nonsyndromic deafness 52; AUTOSOMAL DOMINANT NONSYNDROMIC HEARING LOSS 15; DEAFNESS, AUTOSOMAL DOMINANT 42; DFNA15
Parent terms: is a autosomal dominant nonsyndromic deafness
